# GO0042517 positive regulation of tyrosine phosphorylation of stat3 protein

Organism: Homo sapiens
Source: miEAA, miRWalk GO mature

microRNAs (37):
- hsa-miR-375-3p
- hsa-miR-192-5p
- hsa-let-7b-5p
- hsa-miR-98-5p
- hsa-miR-26b-5p
- hsa-miR-146b-5p
- hsa-miR-1-3p
- hsa-miR-23a-3p
- hsa-miR-524-5p
- hsa-miR-296-3p
- hsa-miR-335-5p
- hsa-miR-26a-5p
- hsa-miR-155-5p
- hsa-miR-195-5p
- hsa-miR-590-3p
- hsa-miR-125a-5p
- hsa-miR-223-3p
- hsa-miR-92a-3p
- hsa-miR-221-3p
- hsa-miR-222-3p
- hsa-miR-125b-5p
- hsa-miR-181c-5p
- hsa-miR-365a-3p
- hsa-miR-199a-5p
- hsa-miR-186-5p
- hsa-miR-330-5p
- hsa-miR-346
- hsa-miR-16-5p
- hsa-miR-124-3p
- hsa-miR-135a-5p
- hsa-miR-615-3p
- hsa-let-7a-5p
- hsa-miR-100-5p
- hsa-miR-199b-5p
- hsa-miR-215-5p
- hsa-miR-21-5p
- hsa-miR-99a-5p
